# foveal hypoplasia 2

Organism: Mus musculus
Source: Rat Genome Database disease ontology annotations
Evidence codes: IAGP association of genotype and phenotype; ISO sequence orthology

A retinal disease characterized by foveal hypoplasia with decreased visual acuity and nystagmus that has material basis in homozygous or compound heterozygous mutation in the SLC38A8 gene on chromosome 16q23.3. Optic nerve decussation defects and anterior segment dysgenesis are also frequently seen.

Genes annotated directly (1):
- Slc38a8 (solute carrier family 38, member 8): IAGP from MouseDO; ISO from CTD; ISO from OMIM; 1 more

Identifier: DOID:0070531
Synonyms: FHONDA; FOVEAL HYPOPLASIA 2 AND OPTIC NERVE MISROUTING WITH OR WITHOUT ANTERIOR SEGMENT DYSGENESIS; FOVEAL HYPOPLASIA 2 WITH OR WITHOUT OPTIC NERVE MISROUTING AND/OR ANTERIOR SEGMENT DYSGENESIS; Foveal Hypoplasia and Anterior Segment Dysgenesis; FOVEAL HYPOPLASIA AND OPTIC NERVE MISROUTING WITH OR WITHOUT ANTERIOR SEGMENT DYSGENESIS; FOVEAL HYPOPLASIA - OPTIC NERVE DECUSSATION DEFECT - ANTERIOR SEGMENT DYSGENESIS SYNDROME
Parent terms: is a autosomal recessive disease; is a retinal disease; is a Foveal Hypoplasia; is a Eye Abnormalities
